Gene list: MP_ABNORMAL_OLFACTORY_BULB_DEVELOPMENT
Species: Mus musculus
Database: MSigDB 2026.2.Mm, Mammalian Phenotype Ontology
Description: abnormality in the progression of the formation of the olfactory bulb
Exact source: MP:0002739

Members (31):
Tbr1, Npy2r, Cckar, Or8a1b, Lrp8, Fezf1, Dlx2, Reln, Olig3, Prokr2, Dab1, Plxnb2, Or55b10, Dlx5, Or10a4, Id2, Dcx, Rtp1, Cdk5, Vax1, Casp3, Ccdc88a, Wdr11, Npy1r, Tfap2e,
Foxj1, Cdk5r1, Prok2, Tdo2, Or51e2, Pten
